ELK1::SREBF2
Homo sapiens, Harmonizome dataset JASPAR Predicted Human Transcription Factor Targets 2025

Link: https://jaspar.elixir.no/matrix/MA1933.2
Set type: transcription factor
Association: target gene-transcription factor associations predicted using known transcription factor binding site motifs
Measurement: association by computational motif search

Genes (2500):
H4C15, SERPINF2, ASMTL, NOD2, SLC39A13-AS1, NPRL3, GDNF, SND1, CARD19, H3C7, H3C13, MRPS34, ZNF384, XKR9, GPATCH4, BCKDK, GPRIN1, POLR2J3, PPAN-P2RY11, RB1, ZNF641, RTP3, PLCXD1, LY75-CD302, ASTN1,
FAM174C, AURKAIP1, FZR1, LACTB2, INAFM1, SYCE3, PINX1, ZNF416, FA2H, IST1, ATP5ME, RLF, SCO2, SLC35G5, HOOK2, H2AC11, CADPS, TGFB1, RPL6, TMEM116, CCL17, SUPT20HL2, RAD23A, PYCR3, FADS2,
JAKMIP1, TMEM132C, RASSF3, CCNI, ZNF761, ZFP36L2, KCNH8, UBB, SLC25A32, DDX27, XRCC4, BBLN, RHOT2, MRPL40, DACH2, KLHL18, RNF126, RNFT2, NAPB, KCNMB3, RAX, MRGPRX3, MYBL1, SNX13, KYAT1,
PROC, PDE4C, CYGB, GEMIN8, RTF2, PDCD6, ZNF33B, LDLR, WHRN, RPL7L1, AKAIN1, SLC38A1, MRPS35, SUMO2, GMNN, PARG, PPP1R3G, PNPLA2, CT45A8, TMSB15C, MRPL23, EML3, RNASEH2A, ULK1, ADCY8,
RBPMS2, ICAM1, MRPL12, ZDHHC4, TOR1B, PTBP3, SRSF7, HSD11B2, TNRC6C, KMT5A, HNRNPA2B1, HORMAD2, PKMYT1, MIA3, PIGU, RIBC2, SMC1B, ZAR1L, DARS1, PRKD2, PNKD, KRTAP2-3, CHEK2, DNAJC5, UBR5,
PHF12, SLC25A41, PLEKHM1, FBXO33, GABPB1, GNB4, BRAF, AFF4, TSPYL2, TMED7-TICAM2, ARPIN-AP3S2, LRIF1, RARRES1, FAAP100, ASMT, SRSF3, DDTL, ARHGEF1, BOLA2B, MAGED4, GSDMD, TXN2, CSTB, ZNF347, RNASE7,
RIPPLY3, AZIN2, PIGN, RELCH, ZNF160, ARL17B, MRPL13, PNMA5, AKAP17A, NFATC2, KLHL34, SMC1A, ARK2C, SBNO2, ISY1-RAB43, UMAD1, CD2BP2, CLTRN, NUBP2, TMEM167A, GOLGA3, PDAP1, IGF2R, TBK1, URB1,
ZFP41, RRN3, FBXL5, PPIL3, NECAP2, SDF2, NUP98, PGAP2, C5, R3HDM4, ADAT3, TIMM10B, ARFIP2, CNBD2, ODAD1, PPM1J, MORC3, ZBTB46, STK36, ODAD3, NANP, SLC25A1, KIF9, USP32, ITGB1BP1,
REXO1, UVSSA, IDH3B, PHKA2, SEPTIN7, NAA30, MYBBP1A, RING1, CUTA, LRP5, PIK3R4, SELENOF, RABL3, ADAMTS17, PRKX, KRTAP11-1, ZC3H4, CMTR2, STK38L, UBL4A, CDC25B, CLTC, OXLD1, CCDC137, SPATA6,
FNDC10, FKBP15, GPC5, SIN3B, AGRN, AIFM2, OGFOD2, SMIM29, HSPA4, CCDC92B, ZDHHC7, NRL, HMGN1, SH3GLB2, ANKRD37, DMRT1, RTL8B, ANO10, ECHS1, GRPEL2, UBE2N, TPST1, CBX3, CD22, SF3B1,
RIC8A, GABRA6, ARIH2, MICB, MORC4, CUL4B, TSR3, GNPTG, FBF1, DHDDS, IFI35, NAAA, NSMCE2, WASHC5, ARL5A, PDE8B, PTGR3, HIC1, DTD1, CD302, NUP50, CUL7, POC1B-GALNT4, MYB, ATG3,
FGF18, MAP3K2, FBXL15, PLSCR3, VAMP2, BHLHA9, BIK, RBMXL1, KYAT3, DHX34, USP28, PSMC6, GMDS, AK1, RC3H2, FAM90A1, KDELR2, SFRP1, TESK2, ARMC9, DCUN1D4, GEMIN6, NPAS3, CDC50A, TMUB2,
ZC3H3, CBFA2T2, CHI3L2, PPP4C, COPS8, FAM90A26, FOSL1, BCAS3, CTSL, GGTLC2, RNF103-CHMP3, DNAH17, UCK1, MYCBPAP, MLH3, SNRPC, MRTFA, COA4, NEK3, TRIM71, ZNF346, IRX4, MCUR1, PGAM5, ALG10B,
DPYSL3, PUS7L, LRIG3, TAC1, CARD16, GET4, BRK1, TRIM35, PTK2B, ACTA1, DUS1L, UBP1, CCDC102A, PSMG3, TMC6, RINL, NBPF12, ECH1, ESYT2, PSG4, CCNB1IP1, ELOA2, EGFL7, LTC4S, SAP30L,
MFSD1, SRMS, SULF2, IZUMO4, LRRC37B, FKBP1A, SYNGR2, PDS5B, AMIGO2, HNRNPM, MRPL41, TAF1C, PSME2, CRYBB3, GDF7, SLTM, BRCA2, RORA, BOD1, FMC1-LUC7L2, NTAN1, BNIP2, GEMIN4, TMEM263, TOMM40,
ELAC2, CHMP4B, VPS4B, MARCHF11, AGO1, MAST3, STK4, SNRPE, POLR2J2, POLR2J, GCA, SACK1G, CCSER2, ASAP1, LIN28B, CACNG8, DPY30, WT1, RAB40C, TMEM248, GFRA4, HCFC1R1, ITPA, SLC26A2, NIFK,
COQ10B, TMEM258, FEN1, DUOX1, PAK1IP1, MOGAT3, ATL2, UCMA, AP4E1, FOXA2, FIP1L1, ATAD3A, CRHR1, DHTKD1, PTDSS1, MTERF3, PPP1R15A, SMR3A, ZNF556, GPR137B, CARNS1, UQCC4, VSX1, SFR1, CHAMP1,
CNPY3, USP27X, TXNRD2, ZKSCAN7, TTR, CTBS, GRIK3, TOLLIP, FBXL6, NPPC, MCTS1, SYF2, POLR2E, SORCS1, ZNF493, MCOLN2, VDAC2, ARHGEF15, SIDT2, SLC6A20, ESPL1, MMACHC, FBXO6, SLC9B1, FIBP,
SNRPD3, GUCD1, WDR24, FBXL19, ENPP6, PCDH12, CCDC183, MAP1LC3C, RBL1, PSMD7, NLRC5, ECHDC3, NUTM2E, DYNC1LI1, DHRS4L2, POLRMT, PPP2R5C, CEP131, UROS, BCCIP, PLBD2, MAGEB17, BRAT1, ABL1, UBFD1,
EARS2, CUL3, LRRC24, EPHB6, FOXC1, EIF5AL1, CHRNG, EIF5, ZSCAN1, KRTAP10-3, COX6B1, SNX15, TMEM65, TMEM276, ZNF729, GRID1, EVC, CLEC4D, HECA, ITGB3BP, COASY, NLRX1, GMFB, ACBD3, FAM47E-STBD1,
ZNF138, ITPKC, SMURF1, DPP9, ENDOV, WDR1, MAGOHB, PTRH2, SLC75A1, GTPBP4, TCOF1, MAP3K13, CHERP, SOCS4, ZNF777, EPN1, UQCRQ, DDOST, THAP10, NOP58, NOM1, LATS2, TVP23C-CDRT4, ANKRD17, TMEM80,
EMC4, RRAGB, BUD31, PTGER3, CIB2, GSR, SLC10A3, XKR5, PEX2, RNF25, HMBS, CAMK2N1, ANKRD33B, GOLGA2, GDF9, NDUFAF7, B9D1, HASPIN, LRRC10, ZMYND12, TPGS1, PCYT2, UBA6, SMTNL1, APRT,
MDM2, SLC25A21, ZNF653, POLK, TBC1D25, GSTO2, SOWAHC, SEPTIN10, TRIO, SRGAP2B, SLC25A24, NECTIN1, SEC24C, VPS37B, DHODH, SPNS1, GOLGA6L10, KIF3B, ZNF646, ZNF668, ATP6V1H, DFFA, GALNS, TBC1D15, DRAM2,
SNX25, SCGB1A1, ACLY, ODAD4, MIF4GD, HEXIM1, H1-8, STEEP1, BCL11A, FAM149B1, CPSF3, BORA, DENND4B, SLFN12, MLLT1, RAB1B, SLC28A1, PTOV1, GMPPB, CENPB, CENPVL3, MRPL48, ATP5IF1, LAMC1, RPS6KB2,
TAOK2, MAN2C1, NECTIN2, GABRB2, RPRD1A, DCTD, PRDM16, CTNND2, MRPL16, TRIP11, NPRL2, TSPAN8, TCF24, F2R, IMPDH1, TRIP4, ZBTB7C, ZNF263, LINC02762, ATOSB, VEGFC, ZNF483, DENND5B, CAVIN3, CD99,
GPSM1, VASH2, CDK20, MCM7, KLF16, SLC25A14, TPT1, GGA3, FRMD1, LMAN1L, CC2D2A, HEG1, SFT2D2, LMNTD2, ISG20L2, HEXA, HMGCS1, ACTR3B, MINDY3, SHOC1, LMBR1, PPP4R3A, GATAD1, IFNGR2, MTX1,
RAB31, UPF2, IMPA1, ITFG2, DRGX, CLPX, POFUT1, PLAGL2, ANOS1, NUB1, TAF1L, MTMR9, UBXN2B, ITGA7, MED18, PIH1D1, QKI, ZNF667, WDR90, LY6H, MEIS2, TDRD10, SHE, RIPK2, SNAP47,
C1D, PHF21B, SLC52A3, IVNS1ABP, TOMM20L, GPR156, SPRING1, QRFP, NAA50, ATP6V1A, STT3B, POTEF, PPP6R1, PREX1, PRP4K, MRPL18, TCP1, KCNAB3, TMEM205, PRKAR2B, TMEM47, HNF1B, EDRF1, TREX1, SLC25A39,
AP3S1, ATG12, B4GALT6, ETFA, MRPL10, LRRC46, LIF, DMWD, ABCA3, ABITRAM, REEP4, CCT2, APPBP2, PROKR2, PSENEN, TLCD3A, GABARAPL2, SGSM2, PMEPA1, GOLGA8G, PTAR1, PXDN, UTP3, RNF115, PEPD,
EBF2, CSKMT, SPPL2A, UIMC1, SDHAF1, AGO3, LRG1, ASPA, CEP97, VAC14, GDAP2, PLIN4, YES1, DHX36, TNFRSF18, ZNF48, NUP85, ERAP1, NT5C, TMEM259, PDLIM5, DEPTOR, CD164, ZNF792, TFAP4,
RANBP3, OTUD4, IPO7, ZNF547, DLL3, POT1, H2AC19, ZNF407, HSF5, SLC33A2, MED6, TXNDC11, TTC31, HMGCL, SEC31A, CYREN, ULK3, KIAA1328, ADSS1, GRHL1, NMBR, VTA1, DNER, HS2ST1, FPGT-TNNI3K,
ENO1, FCMR, GET3, TESK1, CRK, AHCYL1, RSL24D1, CT45A7, XKR4, FAM76A, PHF7, PRRC2B, NGDN, DYRK3, PQBP1, ETS2, ANKRD52, NSD3, DENND2C, ZNF654, ELOF1, NUDCD2, PPARGC1B, SLC43A1, CNOT10,
PRMT6, SALL3, PHGDH, RAB22A, NPM3, TBCCD1, KLHL32, VMA22, TCEAL6, CT45A10, CUEDC1, DAG1, ANKHD1, SPRED2, SDC4, ENTHD1, SULT4A1, TMEM11, SHISA2, CD2AP, CTPS2, ZNF467, GIGYF2, ARHGAP9, ZNF154,
MRPS26, PRDM14, BAG5, COA8, RFT1, PLD4, LRP12, IL17RA, ARHGEF35, ITPKB, LBHD2, EPOP, IFT38, TRIM58, SPG7, NABP2, SENP1, RPH3AL, MEIOSIN, SLC2A4RG, CEP104, STARD3, LOC102724560, AHCYL2, TMED8,
COPS7A, PMPCA, ENTR1, PKN1, NAA10, HOXB5, ESCO1, MYH11, FSCN2, MOB3A, SMG9, NKAIN1, BLOC1S1, TCEAL8, PPP3CC, TMEM14C, ZNF140, F8A3, MCM3, ESS2, CCDC42, FERMT3, MCL1, ZNF574, ZNF749,
SLC35G4, PIP5K1C, GFRAL, RYR2, KANK1, RPL18A, ONECUT2, CARNMT1, FAM25G, SIRT1, AK4, UBE2A, KDM2A, POU4F1, ZNF274, GM2A, ACAP3, ZNF704, YIPF6, KANK3, SHMT1, YWHAZ, PSMB5, RAB5C, CSPP1,
ARL8B, SUSD4, ERC2, SEC22B, PSME1, DOCK2, TCF7L1, LSM3, CFAP73, IKBKB, NINJ1, CENPT, MYMK, CCNY, SGMS1, TET3, SLC25A31, BET1L, XRCC1, TEX10, PCF11, TRIB1, PLEKHH3, IPPK, RIMS2,
LLPH, BRD9, TRIP13, SLC60A1, PHOX2B, SLX4, ZFAND5, LY96, KCNN2, ABCA5, ZFP3, ZNF652, FLII, TAF1B, PSME4, CACUL1, DRAP1, PPM1L, FBXO31, CHCHD2, TRIP10, AQP8, VEZF1, DRC1, PSG6,
CEP76, HNRNPCL4, KREMEN2, RPUSD2, RHBDD3, FAM162B, ARL2BP, DHRS11, YTHDC1, NPAP1, MMAB, AIG1, OGDH, GHRL, ZNF763, TTLL6, CAMTA1, LIM2, KLF15, RBM26, FRS3, TOMM6, TUBB, NFATC2IP, MRGPRG,
SETD5, ATP4B, MGARP, RBM14-RBM4, STEAP4, PNPLA4, SHBG, TCTN3, NPY2R, ANKHD1-EIF4EBP3, COL26A1, PLAU, MKS1, IRAK4, SMAD2, NUSAP1, NDUFA1, RNF113A, LBX1, GSTZ1, BCL2L15, OTC, RPGR, KCNK9, PARK7,
TPTE2, RBMX2, NOC3L, GPR148, UPP2, P2RY8, HAPSTR1, SRGAP2, LDHC, PXMP2, NOP56, ZNF28, TAS2R41, RBCK1, ZNF540, NPC2, SEC14L3, EFHB, MCIDAS, LARP1, MORF4L2, PLCD1, CUEDC2, WFDC3, DNTTIP1,
ESRP2, ARHGAP30, NAA11, HSF1, GGTLC3, PET100, HLCS, HERC1, SPAG9, DHX30, TP53INP1, PTPN11, NOL10, TMEM106A, CAP1, NUDT18, PM20D1, RIOX1, UBE2Z, CCNT2, CSNK1G2, FAM3A, OSR2, SYTL3, LRRC37A3,
CD8B, ARMCX5-GPRASP2, HPS3, LHFPL3, STARD9, YTHDF3, POLD1, CNRIP1, PXDNL, AMMECR1L, TTC38, IKZF4, ZNF692, CDK5RAP1, HAUS1, ATP5F1A, SPECC1L, GARIN5A, LRRC56, ZNF718, CCDC117, QPRT, HERC3, KCTD2, CSGALNACT1,
GON4L, SYT12, TMEM151B, LHX4, FSTL1, MMP9, C1QB, SLC4A8, IL4I1, HIC2, LRIG1, SLC37A4, CEP85, LIMS1, RSF1, PPP1R27, MYO3A, FAM234A, TMEM232, SH2D3C, SH2D1A, FGF11, HTRA1, GLOD5, XPNPEP1,
FITM1, THAP3, SPRED1, PKN2, NUDT19, SHISA8, CABP7, SERTAD1, ZNF488, DENND1B, FLNB, TMEM236, TGM2, CTNS, SHPK, ZNF789, EXOC5, CDC42EP2, LMNB1, TMEM231, SNX14, METTL24, IL3RA, AAMDC, LRRC20,
TMEM184C, COL13A1, NF2, PRKD3, IRAK1, USP6NL, CCDC122, IPMK, AMZ2, TFDP3, KPNA6, NELFCD, NLRP14, ZNF214, USP48, SLC35C1, STT3A, PLXNA2, LAMP3, TACSTD2, ZNF121, NLGN1, FOXP1, WNT7B, NANS,
RASIP1, ANKRD62, SPEM2, ACOT7, SH2D1B, TRAPPC14, PRKAG1, SMOC1, SFPQ, NAP1L4, R3HCC1L, ATP2A3, ADAMTS3, PLAAT5, ZNF771, SAE1, PTPRJ, GAS2L2, HAS2, KCNK13, RNF224, BLOC1S5, UPP1, KLF3, COL18A1,
ZNF699, POTEB3, EGLN1, BEX3, GOLGA6C, LTB4R2, NOP16, ZNF713, SLMAP, UBA2, SYNJ1, ZNF419, RPN1, TRIM6-TRIM34, KALRN, FAM53A, RPS7, QTGAL, ANXA8L1, ADRA2C, UBASH3A, IL36B, ITGB4, UBA3, SLC19A1,
FAM32A, PLCG2, UNG, MGA, PLEKHG4, RDX, SLC3A1, NHLRC1, RITA1, RASA3, VAMP7, NIBAN3, IFITM3, FUT2, NFYA, MAPK14, PLCB4, DHFR2, HPRT1, OPRD1, NUDT21, ATP5MC1, ZBED3, GDE1, LTV1,
TEP1, CHORDC1, GNAT2, HS3ST2, SSH2, LY6S, ANGPTL4, ZNF555, MAGEL2, RMI2, ATOX1, LDAH, SP3, DRAXIN, RAB23, PRSS57, ELK4, ATPAF1, SCML2, ARRDC2, PPP1R35, ACOT11, SGSM1, CCDC9, ISG15,
GBX2, CCN4, PCDHA4, GAB2, SOX13, METRNL, PCNX3, ADAMTS7, HSPB1, ANO7, EIF4E, AQP3, GMIP, SLC17A3, BRDT, ADAMTS15, PHACTR3, TEX14, IGBP1C, CNTN5, UPK1B, CDH20, SMG1, SYN1, ATP1A4,
PRSS51, ZNF501, CENPS-CORT, ELF4, SLC66A3, PIK3CB, NES, STUM, PEX12, LNX1, ZNF714, ABRAXAS2, TMEM220, PLD5, PDLIM2, TIMM13, DCAF4L2, SNX21, NANOS1, ANKRD13C, TMEM8B, IL10RB, RWDD1, ENDOG, LACRT,
TFAP2C, AMIGO3, KLHL27, PIK3C2B, TPCN1, CYP27A1, DRC10, UAP1L1, UNC13D, NDEL1, ABAT, AP1G1, PGM1, KCNV1, RUNX1, LTK, EIF5A2, SPANXA2, CNTNAP5, CCDC86, TMCO6, DIAPH1, ZNF513, LNPEP, ACBD5,
RHBDD1, BSCL2, NUP35, ARHGDIA, SPDYE2B, SPDYE1, SPDYE2, TMC1, DDX46, TMEM150B, ICA1, CTTNBP2NL, TMEM230, ABHD17A, ZCCHC9, BACC1, DCUN1D5, CYB561, MTG2, HMGXB3, MTR, DDX56, SUPT5H, RPS16, HNRNPD,
ARL8A, EMC3, NETO2, OSGEPL1, SCAMP4, ANKRD42, APPL2, MDH2, STIMATE, STIMATE-MUSTN1, TDRD9, PIGG, ZNF721, ADIPOR1, ENTPD2, USP37, CNOT9, DCTN2, FAM91A1, DEFB103B, MSANTD2, PRELID1, RAB24, DDX4, GPR63,
CKS1B, SHC1, U2SURP, STYXL1, PAQR9, CEP55, VPS18, MANSC4, BLACAT1, CARS1, ZNF367, UBE2V2, PRR3, ZC3H8, NME6, ZNF787, PIGF, MRPL54, BOD1L1, CD79A, RFC3, SDHAF4, RIC1, VASN, AMOT,
HABP4, SLC29A2, TLNRD1, RBMS1, SLC29A1, ACAP1, AP1S2, SUGP2, RFNG, PEMT, CRACD, EMD, KLHL42, SHCBP1, FCHO2, IDH3A, DDX18, CPEB3, SETMAR, HOMER2, HSPBAP1, FKBP2, PADI2, GAB4, POU5F2,
XCL1, RNF31, DCAF15, PABPC4L, GRAMD2A, CNOT2, FBXO22, FOXK2, DPH6, PPCS, MAGEA1, NSUN5, ISCA1, DPEP3, NEMP2, BARX2, SMUG1, SHISA6, ILKAP, MRPL20, SNRPD2, AGBL3, CACNB4, RPL22, DHPS,
SLC22A23, CILP, PRDX2, PHF5A, RASSF10, SEPHS1, BORCS6, APMAP, TTC16, PTPN14, ZNF132, ATAT1, RPL12, LRSAM1, FAM117A, WASHC3, APOLD1, PSME3, EEF1E1, SERBP1, ABCB9, DIABLO, TAF9, AK6, ZFTRAF1,
NAV1, BCLAF1, HOMER1, PLK2, PCSK5, RAB11FIP1, GLP1R, NIF3L1, ZNF579, YWHAB, FAM228A, REPS1, BUD13, ATP5MK, ATP6V0B, SATB1, ANGPTL6, SEZ6L, PSMB7, RIMBP3B, AATF, POGK, TBP, PCLAF, ALDH18A1,
BTG1, RORB, EFCAB6, LAMTOR5, NDUFA12, SFT2D1, NPY, SMIM13, ICAM5, TOPBP1, ATP11B, NKX2-4, CDK5, ITM2C, CEBPZ, AXIN1, LBX2, TRAPPC2, OFD1, CISD1, ADAT1, CABYR, TSR2, BNC2, KMT2D,
KCTD9, HIPK4, GOLGB1, CRYBA1, EPN3, CYB561D2, FAM24B, PAFAH1B2, TMEM107, CAMK1D, CEP95, ZNF98, PCDH10, LEPROTL1, POU2F1, COX10, ASS1, PHLDB3, FGF22, MZT1, ALKBH4, LRWD1, PLIN3, CCZ1B, RAN,
ZNF175, CORO7-PAM16, DNAJA3, TOMM34, CMTM4, PGGT1B, UBE2B, CDKL3, NGFR, LDHAL6B, EEPD1, GOLPH3, MT1A, NIPBL, MTA1, SLC38A10, DENND4A, PUSL1, ATP7A, PGK1, MT1M, HSPA6, DMRTC2, HOXA1, IL20RA,
STRA8, MAP3K15, NUP43, RNASE10, PARP3, TRAPPC1, CNTROB, GDPD2, BCL11B, ELMOD1, TENM4, DZIP3, CIP2A, FAM131B, GALNT14, XPO5, PNPT1, SPTLC1, KCTD15, PCDHB16, ZNF248, INTS6, HDAC6, PDXK, KIF1B,
LPCAT1, PPA2, CDK7, PIAS4, LUC7L3, TMEM109, GOLGA6A, HMG20B, UBE2L5, CYB5R4, POC1B, PSMG2, SPIRE1, HOXB1, GATD3, IL7R, ANG, ACP6, MRGPRX2, UNC5D, SLC20A2, JPH4, ANKRD26, ANAPC4, FBXO32,
STAT3, HS3ST1, TRAPPC10, BHLHE22, NOD1, GDI1, SORBS1, LCN9, FEZF2, ZBED11, BAD, RPL41, CYP4V2, COX8C, ANGPTL8, ABCA2, ACSL4, CHAF1A, NUS1, KCND3, TARS1, PDCD7, BMPR1B, TAF2, ZC3H12A,
PCDH11X, PCDH11Y, CUX1, COMMD5, H2AC14, H2BC14, MON1B, ARFGEF2, JMJD1C, MAX, GOLGA6L22, GOLGA6L25, DONSON, CDHR2, CSP2, OPLAH, RPS15, METTL25B, UBE4B, PRRG2, KLF14, SCGB3A2, PITPNB, WDR55, MDM4,
THBS3, FZD2, CBX2, CXCR4, PRKCA, EPB41, TMEM147, ADAMTSL2, PANX1, NLRP3, ST3GAL1, METTL5, OAF, MEGF8, GRIN2A, TNPO3, ZNF548, ZNF534, FEV, PHC3, MX1, ZNF593, DNAJC9, TMEM179B, LYRM7,
ANKRD45, SNRPA, SPATA2, SGPP1, PICALM, DEF6, PRKAA1, RTTN, ZNF844, PHF20L1, ZNF726, ATXN2, CD72, SYPL1, SLC25A33, SYAP1, ETHE1, MTCL3, PPP1R8, XIAP, NGB, KRT19, TPGS2, MLXIPL, DNAAF9,
ZNF414, NUDT1, SLC8B1, MRM2, BCL2, EGR1, NPHP4, TMPRSS13, ZNF696, PLA2G4F, CYSRT1, CEP162, DMXL2, ZNHIT1, FBLN5, SNRPF, NHP2, SPON1, CERS1, ATP5PD, SEC63, SLC38A3, SEC61A1, DENND6A, GPR139,
DUSP5, WEE1, EPHA1, GNG4, EAF1, CCM2, PEX26, H2BC12, GP6, E2F8, COLEC12, TIMM17B, MPLKIP, BAALC, JOSD1, GFM1, DNASE2, PILRA, PAGR1, HDHD3, AGTRAP, DBNDD1, ABCB6, DLL1, MFSD6L,
ARL4A, AP1B1, HARS1, PSMD10, ATG4A, POPDC3, PDCD2, ACSS1, POLR3K, TMEM52, ADORA2B, RCL1, PRR14, ALKBH7, FBP1, FLT3, SPTSSB, SLC5A3, FAIM2, NADSYN1, DHCR7, ACCSL, EMID1, H3-4, BORCS5,
MAFK, RNF8, MORN1, RPL19, TMEM131, NOL4L, AMDHD2, DPY19L3, SIN3A, PIK3C2A, NUCB2, ZDHHC5, CDH2, MTRES1, RNF167, SLC25A11, ASAH1, PPM1H, CAPRIN2, ATP2A1, GPAT3, NPHS1, DEDD, PSCA, CDH17,
ZNF101, TTBK1, RAB3D, SERPINB1, SLC16A9, RNF175, LENG9, EFHC1, TMSB4Y, VPS54, CPEB4, MFF, MAPT, SNRNP35, UBE3D, SH3BGRL, RPL29, LRRC8A, MPHOSPH9, SMPD2, KCNT1, ADGRG2, MARCHF8, SLC6A6, FPGS,
USP22, SBDS, MCHR2, CENPH, ALX3, EIF4A1, RMC1, MOGS, PTRH1, KRTAP6-2, RIPK3, OR52N5, VTI1B, CYP2R1, TBX6, GTPBP8, RAB11FIP4, POLE3, ARHGAP4, ZNF503, ZNF7, PUM3, PCBP1, REXO2, RPL3L,
DPF3, CDIP1, KLF13, OPN1SW, CPLANE2, TPK1, TBX1, HMMR, CATSPERG, EFS, NOTCH4, DAXX, RBKS, LIMA1, N4BP3, NQO1, TKT, TNFSF11, RNASEH1, UBR3, FRMPD1, RRP1B, BPIFB1, WWC2, CIZ1,
PNRC2, PCDHB15, RIMS4, PPP2CA, PRKCG, GCFC2, TEX53, ACVR1C, CREM, CUL2, COMTD1, CNTRL, FCGRT, GTF2E1, ASB15, ABI2, LRBA, ZNF232, SLC35F5, CCDC71, TMCO4, FAM47B, HERC4, SLC4A1AP, SUPT7L,
DFFB, SLC39A1, UBA52, CCDC174, DVL2, AOPEP, UBTD2, PIGW, DRAM1, OSER1, RNASE3, TMC7, ALDH16A1, TMEM18, FBXO5, CASC3, ATG101, TRPM3, CIRBP, CPNE1, ENOSF1, ZCCHC2, IFIH1, TNPO2, COG3,
CDX4, DPP4, MB, SRBD1, OGDHL, LYST, SPAG6, ARSA, YJU2, CIC, HOXB4, TRIM37, HOXC6, ALKAL1, UNC5C, CDKN2D, FARSB, MOSPD2, ATP6V1B2, KCNJ4, ZEB1, ZDHHC14, PPP1R14C, ZNF584, PPP1R14D,
A1BG, VPS25, PLK4, CCDC110, NBPF11, PLD2, DERL2, CLU, HHATL, FAM90A23, FAM90A7, FAM90A12, FAM90A11, FAM90A24, FAM90A22, ZNF510, ITGAV, TEX13C, FAT1, WDR45B, NEIL1, RAB5IF, ZNF66, TNFRSF10D, PTER,
FBXL4, OR4D5, ACIN1, TAGLN2, DERL1, ART3, SMIM15, HOOK1, NMU, FOXRED1, SRPRA, SETD3, UFM1, CACNA2D1, PAM16, ARPC3, ULBP3, TWSG1, EMX1, NAXD, MPO, CRPPA, CAPN3, SNRNP25, SLC12A8,
SATB2, FDFT1, FLACC1, RFXAP, ATP6V1F, ENO3, PKNOX1, POLR3C, NIPSNAP3A, HPD, HTR1A, LURAP1, EEF1G, PRTG, EFCC1, FPGT, GADD45GIP1, FMNL3, VPS16, SENP3, NUP62CL, CLIP2, DNAAF6, YARS1, SOCS3,
NEK4, PDZD8, SLC45A1, ZNF879, ADAMTSL5, TMED3, CCNA1, AKAP8L, TTF1, ITGA2B, KIF3A, MMRN1, PAX1, P2RX2, CPOX, PLXNA1, ACTL9, CAB39, SPOPL, XPC, XAGE1A, TSTD1, NTN4, CEBPB, SLC7A6OS,
PRMT7, NDUFAF4, CA13, RBIS, KLHDC2, NRG2, PRC1, ALOX15, SUMF2, ARPC5, ZSCAN12, ALPK3, OLFML2A, PPP1R3E, MS4A12, WDR4, NDUFV3, KCNA10, PTPN5, UTP18, BCL2L13, LARP6, HCFC1, APOA1, IRAK3,
BLVRB, IFT88, KCNH4, FKBP5, LTBP3, REC114, GRN, ZNF786, MED9, RGL2, GALNT18, CASP12, CORO6, ACYP2, CDH19, TRIM69, LCE7A, SENP6, STARD3NL, TUBGCP5, POLM, MDGA2, SPEM1, ARMH2, GADD45B,
SAMD15, TUT1, TBC1D10A, RFX4, RSL1D1, MUC3B, YIF1A, TMEM63B, TUBA3C, TBC1D5, OR10G3, BFAR, TPTE, KHNYN, LRRC32, ACVR2A, RNASEK, APLNR, FRMD3, ITPK1, ZG16, NTM, EGR4, TSEN54, TSPO,
HSD17B10, SBNO1, PAAF1, DNAJC13, CAMKK2, PCCA, SLC30A3, PAIP2B, SENP5, HAS3, RETREG3, GNG14, SEPTIN11, HNRNPA3, IRAK1BP1, VWA7, LCORL, TMSB15B, ARFGEF1, CAMK2N2, NCOA3, AURKB, PRR5, BMPR2, CLN6,
HADHA, MYO18B, LYSMD1, NKX2-6, TOX, LSM10, RUMY4, H2BC18, SEPHS2, TTC29, IQANK1, MCTS2, ADGRF3, CHSY3, STPG2, DYNC2I1, NPIPA8, MTHFD1, GPBAR1, TMEM42, CCDC178, S100A10, ARID5A, SHFL, PDE11A,
CLSTN1, CTDP1, ITPRID1, C2CD4B, ZNF329, GP2, ADCY10, ELOVL2, ACTL10, PRKCSH, MAN1A1, PHF2, LAMB1, PLCD3, ACTRT2, UQCR11, UFSP1, USP9X, KCNQ5, EPHA8, LUC7L2, LHPP, RETN, ZHX3, RBX1,
SESN3, WDHD1, KIAA0040, EIF1AD, DNASE1, OSBPL7, PLEKHG7, ING1, PRICKLE4, MFSD2A, ETFDH, SUN2, DNAL4, BTF3L4, HOXD8, ECPAS, ZNF136, LRRC45, MINDY4, KLC4, RBM42, HOXB13, PRR33, WDR5, DCAF12L2,
CGRRF1, TCF3, RAB5A, CTAGE8, CTAGE15, CORO1B, TMEM163, ADNP2, KLHL6, ZNF141, NOTCH3, PHKG1, ADCY5, PIWIL2, TENM3, GOLGA8R, GOLGA8O, GOLGA8K, TSNAX, ING3, ACVR1, NR4A2, ARMC8, ZNF697, SLC1A5,
TP53TG5, ZNF511, TP53BP2, KIRREL2, TACC1, GTF2B, LGALS12, SACK1A, MSI1, CD58, CCDC112, NRAS, SYVN1, H1-10, PTGES3, UHRF2, CDR2, SCRT2, NLRP2B, MARCHF6, EOLA2, CFAP141, WDR37, CCNYL1, DNAJC1,
WDR47, ZNF554, PCNP, FGF4, CYB5R1, MARCHF4, ATAD2, ZNF418, RPS3A, BMP6, DUSP13B, DNAJC22, SLC16A13, RNF228, TRIM21, TTLL9, DUSP15, VRK1, DCAF17, WDR27, TCERG1L, REV1, MIGA2, AREG, ARHGAP26,
ZNF22, CATSPERQ, ARPC1B, MCCC2, CDK13, TMEM121B, HOXC11, HOXA3, CSK, ANK1, RASA4B, CNKSR1, DEFB136, KCNA3, TRIM13, SAMD11, DGKI, OSMR, AUP1, HTRA2, GNPDA1, TRANK1, PANK3, NCAPD3, LRRC75A,
APH1B, FUBP1, GIPC2, RGS11, ABR, KLHDC4, GRIP2, PON2, EHD2, COQ8A, IQCK, NPM1, GTF2I, ZBTB4, POLR2A, ADO, GRK5, RPP21, SLC37A2, ZNF737, MCRIP2, CERS6, PRNP, FAM53B, COBL,
SNX29, NPIPB2, ANKRD40, THEMIS2, TRUB2, TUSC1, RUBCN, ZSWIM9, SNX33, ARRDC1, CHST15, ZWINT, FGF20, IGHMBP2, MRPL21, PPIL2, POLA2, PLCH1, IGF2BP3, SLC16A11, ST20-MTHFS, ZNF766, OSBPL3, RND2, VAT1,
GFI1, TIGD1, TMEM154, EIF4E2, FLVCR2, PARPBP, NUP37, MT3, GCAT, SMOX, CCDC43, AVPR1B, HELT, PCSK4, REEP6, BEX2, AGAP6, SIRAL2, MRGBP, ZNF324, CENPVL2, KLF6, TOP1MT, FAM222B, FOXF2,
FZD7, LAMA1, SERPINF1, DOT1L, PPARG, TMEM67, PPP1R9B, ZNF285, LSM14B, TRMT61A, RTKN2, FAM3B, TMEM269, NOMO3, NOMO1, CHRFAM7A, UQCC1, INHA, ERGIC1, PRKAB2, MTERF4, KIF18A, METTL15, KRTAP26-1, CCDC152,
ZNF90, STN1, NUP62, ZRSR2, MIOX, LIPM, MEIOC, IRX1, GTF2A2, SDAD1, PEA15, ICA1L, SIX1, GNB2, NICOL1, MAJIN, TMEM102, SKI, RPS12, PPP4R2, ZNF507, PYDC1, ZNF837, ARL4C, NRF1,
GNS, TBC1D30, HUS1, LRRC37A2, MANBAL, MRPS14, GPR75-ASB3, GPR75, NAA20, MMD, TM4SF5, PLEKHH2, ACOT9, PRR12, GTF2IRD2B, FBXW2, CYP4X1, GABPB2, NT5C3A, ACADL, METTL21A, TRPV1, NCBP2, NCBP2AS2, LBHD1
